Organism: Drosophila melanogaster
Source: Alliance of Genome Resources curated wild-type expression

Genes expressed here (4):
- CG10748 (uncharacterized protein): (spermatogenesis, in situ reporter) PMID:30249207; (adult stage, in situ reporter) PMID:30249207
- fzo (fuzzy onions): (adult stage, immunohistochemistry) PMID:9230308; (spermatogenesis, immunohistochemistry) PMID:9230308
- ifc (infertile crescent): (adult stage, protein expression) PMID:9819060
- sea (scheggia): (adult stage, immunohistochemistry) PMID:19654186; (spermatogenesis, immunohistochemistry) PMID:19654186

Structure: Nebenkern
Mitochondrial mass which is the result of fusion of mitochondria into one structure, found in developing spermatids. At the onion stage, the Nebenkern consists of a densely packed sphere of tightly packed multiple layers of wrapped mitochondrial membranes, that resembles an onion at cross section. At leaf stage, the Nebenkern unfurls to resemble a spear point or leaf blade, and later at comet stage it elongates and splits into two mitochondrial derivatives.
Identifier: FBbt:00004943
Parent terms: is a cell component; is a male-specific anatomical entity; part of onion stage spermatid
